CHD3 (Homo sapiens): relations recorded in curated interaction databases (part 2 of 2)

CHD3 interacts with NOL9 (BioGRID) [PMID 28977666]; NOLC1 (BioGRID) [PMID 28977666]; NONO (BioGRID) [PMID 28977666]; NOP2 (BioGRID) [PMID 28977666]; NOP56 (BioGRID) [PMID 28977666]; NOP58 (BioGRID) [PMID 28977666]; NPM1 (BioGRID) [PMID 28977666]; NR1H2 (IntAct/BioGRID) [PMID 21900206]; NR4A1 (IntAct/BioGRID) [PMID 21900206]; NSA2 (BioGRID) [PMID 28977666]; NUMA1 (BioGRID) [PMID 28977666]; NUP43 (BioGRID) [PMID 37689310]; NXF1 (BioGRID) [PMID 22658674]; OTUD6B (BioGRID) [PMID 26344197]; PABPC1 (BioGRID) [PMID 28977666]; PABPC4 (BioGRID) [PMID 28977666]; PAICS (IntAct/BioGRID/HPRD) [PMID 16169070]; PARP1 (BioGRID) [PMID 28977666]; PATZ1 (BioGRID) [PMID 28977666]; PAX6 (IntAct/BioGRID) [PMID 35140242]; PAXBP1 (BioGRID) [PMID 28977666]; PBRM1 (BioGRID) [PMID 28977666]; PCBP1 (BioGRID) [PMID 28977666]; PCBP2 (BioGRID) [PMID 28977666]; PCMT1 (IntAct/BioGRID/HPRD) [PMID 16169070].
CHD3 interacts with PCNT (BioGRID) [PMID 17626165]; PDCD11 (BioGRID) [PMID 28977666]; PELP1 (BioGRID) [PMID 28977666]; PEX14 (IntAct) [PMID 35044719]; PGAM5 (BioGRID) [PMID 28977666]; PHB1 (BioGRID) [PMID 28977666]; PHB2 (BioGRID) [PMID 28977666]; PHF1 (BioGRID) [PMID 24981860]; PHF12 (BioGRID) [PMID 24981860]; PHF14 (BioGRID) [PMID 28977666]; PHF20L1 (IntAct/BioGRID) [PMID 26186194, 28514442]; PHF6 (BioGRID) [PMID 22720776]; PHLPP1 (BioGRID) [PMID 33397691]; PIAS1 (BioGRID) [PMID 27068747]; PIAS4 (BIND/IntAct/BioGRID/HPRD) [PMID 15383276]; PIP (BioGRID) [PMID 28977666]; PLK4 (IntAct/BioGRID) [PMID 21900206]; PNO1 (BioGRID) [PMID 28977666]; POLDIP3 (BioGRID) [PMID 28977666]; PPP1CA (BioGRID) [PMID 28977666]; PPP1CB (BioGRID) [PMID 28977666]; PPP1CC (BioGRID) [PMID 28977666]; PRG2 (IntAct/BioGRID/HPRD) [PMID 16169070]; PRKDC (BioGRID) [PMID 28977666]; PRPF19 (BioGRID) [PMID 28977666].
CHD3 interacts with PRPF3 (BioGRID) [PMID 28977666]; PRPF31 (BioGRID) [PMID 28977666]; PRPF4 (BioGRID) [PMID 28977666]; PRPF40A (BIND/IntAct/BioGRID/HPRD) [PMID 15383276, 28977666]; PRPF6 (BioGRID) [PMID 28977666]; PRPF8 (BioGRID) [PMID 28977666]; PRRC2C (BioGRID) [PMID 28977666]; PRSS1 (BioGRID) [PMID 28977666]; PSIP1 (BioGRID) [PMID 28977666]; PSMD14 (IntAct/BioGRID) [PMID 26496610]; PSME1 (IntAct/BioGRID/HPRD) [PMID 16169070]; PTBP1 (BioGRID) [PMID 28977666]; PTN (BIND/IntAct/BioGRID/HPRD) [PMID 15383276, 16169070]; PTPRS (IntAct/BioGRID/HPRD) [PMID 16169070]; PUF60 (IntAct/BioGRID/HPRD) [PMID 16169070]; PUM3 (BioGRID) [PMID 28977666]; PWP2 (BioGRID) [PMID 28977666]; PWWP2A (BioGRID) [PMID 24981860]; PYCR2 (BioGRID) [PMID 28977666]; RAB10 (BioGRID) [PMID 28977666]; RAB1B (BioGRID) [PMID 28977666]; RAB7A (BioGRID) [PMID 28977666]; RACK1 (BioGRID) [PMID 28977666]; RAD21 (BioGRID) [PMID 12198550, 35831314]; RAD51 (IntAct/BioGRID/HPRD) [PMID 16169070].
CHD3 interacts with RAF1 (BioGRID) [PMID 36244648]; RAI1 (BioGRID) [PMID 28977666]; RAN (BioGRID) [PMID 35831314]; RARA (BioGRID) [PMID 28977666]; RB1 (DIP) [PMID 19497860]; RBBP4 (IntAct/DIP/BioGRID/HPRD) [PMID 9885572, 12705869, 22939629, 24981860, 25150861, 27705803 and 5 more]; RBBP5 (BioGRID) [PMID 35831314]; RBBP7 (IntAct/DIP/BioGRID/HPRD) [PMID 12705869, 22939629, 25150861, 26186194, 27705803, 28514442 and 4 more]; RBM10 (BioGRID) [PMID 28977666]; RBM14 (BioGRID) [PMID 28977666]; RBM15 (BioGRID) [PMID 28977666]; RBM17 (BioGRID) [PMID 28977666]; RBM25 (BioGRID) [PMID 28977666]; RBM28 (BioGRID) [PMID 28977666]; RBM34 (BioGRID) [PMID 28977666]; RBM39 (BioGRID) [PMID 28302793, 28977666]; RBM5 (BioGRID) [PMID 28977666]; RBMX (BioGRID) [PMID 28977666]; RBPJ (BioGRID) [PMID 36129980]; RCOR1 (DIP/BioGRID) [PMID 19497860, 34709266, 35831314]; RECQL4 (BioGRID) [PMID 29229926]; RETREG2 (IntAct/BioGRID/HPRD) [PMID 16169070]; REXO4 (BioGRID) [PMID 28977666]; RFC1 (BioGRID) [PMID 28977666]; RFC3 (BioGRID) [PMID 28977666].
CHD3 interacts with RGS2 (IntAct/BioGRID) [PMID 21900206]; RIOK1 (BioGRID) [PMID 21081503]; RNF113A (BioGRID) [PMID 35819319]; RNF2 (BioGRID) [PMID 24457600]; RPL10 (IntAct/BioGRID) [PMID 26496610, 28977666]; RPL10A (BioGRID) [PMID 28977666]; RPL11 (BioGRID) [PMID 28977666]; RPL12 (BioGRID) [PMID 28977666]; RPL13 (BioGRID) [PMID 28977666, 33961781]; RPL13A (BioGRID) [PMID 33961781]; RPL14 (BioGRID) [PMID 28977666, 33961781]; RPL15 (BioGRID) [PMID 28977666]; RPL17 (BioGRID) [PMID 28977666, 33961781]; RPL18 (BioGRID) [PMID 28977666]; RPL18A (BioGRID) [PMID 28977666]; RPL19 (BioGRID) [PMID 28977666]; RPL21 (BioGRID) [PMID 28977666]; RPL22 (BioGRID) [PMID 28977666]; RPL23 (BioGRID) [PMID 28977666]; RPL23A (BioGRID) [PMID 28977666]; RPL24 (BioGRID) [PMID 28977666]; RPL26 (BioGRID) [PMID 28977666]; RPL27 (BioGRID) [PMID 28977666]; RPL27A (BioGRID) [PMID 28977666]; RPL28 (BioGRID) [PMID 28977666].
CHD3 interacts with RPL29 (IntAct/BioGRID/HPRD) [PMID 16169070]; RPL3 (BioGRID) [PMID 28977666]; RPL30 (BioGRID) [PMID 28977666]; RPL31 (BioGRID) [PMID 28977666]; RPL35 (BioGRID) [PMID 28977666]; RPL36 (BioGRID) [PMID 28977666, 33961781]; RPL4 (BioGRID) [PMID 28977666]; RPL5 (BioGRID) [PMID 28977666]; RPL6 (BioGRID) [PMID 28977666]; RPL7 (BioGRID) [PMID 28977666]; RPL7A (BioGRID) [PMID 28977666]; RPL8 (BioGRID) [PMID 28977666]; RPL9 (BioGRID) [PMID 28977666]; RPL9P7 (BioGRID) [PMID 28977666]; RPL9P8 (BioGRID) [PMID 28977666]; RPLP0 (BioGRID) [PMID 28977666]; RPLP1 (BioGRID) [PMID 28977666]; RPLP2 (BioGRID) [PMID 28977666]; RPN1 (BioGRID) [PMID 28977666]; RPS10 (BioGRID) [PMID 28977666]; RPS11 (BioGRID) [PMID 28977666]; RPS12 (BioGRID) [PMID 28977666]; RPS13 (BioGRID) [PMID 28977666]; RPS14 (BioGRID) [PMID 28977666]; RPS15 (BioGRID) [PMID 28977666].
CHD3 interacts with RPS15A (BioGRID) [PMID 28977666]; RPS16 (BioGRID) [PMID 28977666, 33961781]; RPS17 (BioGRID) [PMID 28977666]; RPS18 (BioGRID) [PMID 28977666]; RPS19 (BioGRID) [PMID 28977666]; RPS2 (BioGRID) [PMID 28977666]; RPS20 (BioGRID) [PMID 28977666]; RPS23 (BioGRID) [PMID 28977666]; RPS24 (BioGRID) [PMID 28977666]; RPS25 (BioGRID) [PMID 28977666]; RPS27 (BioGRID) [PMID 28977666]; RPS27A (BioGRID) [PMID 28977666]; RPS27L (BioGRID) [PMID 28977666]; RPS28 (BioGRID) [PMID 28977666]; RPS3 (BioGRID) [PMID 28977666, 33961781]; RPS3A (BioGRID) [PMID 28977666]; RPS4X (BioGRID) [PMID 28977666]; RPS5 (BioGRID) [PMID 28977666]; RPS6 (BioGRID) [PMID 28977666, 34079125]; RPS7 (BioGRID) [PMID 28977666]; RPS8 (BioGRID) [PMID 28977666]; RPS9 (BioGRID) [PMID 28977666]; RPSA (BioGRID) [PMID 28977666]; RRP1 (BioGRID) [PMID 28977666]; RRP12 (BioGRID) [PMID 28977666].
CHD3 interacts with RRP1B (BioGRID) [PMID 28977666]; RRP7A (BioGRID) [PMID 28977666]; RSL1D1 (BioGRID) [PMID 28977666]; RTCB (BioGRID) [PMID 28977666]; RTRAF (BioGRID) [PMID 28977666]; RUNX1 (DIP) [PMID 19497860]; RUVBL1 (BioGRID) [PMID 28977666]; S100A8 (BioGRID) [PMID 28977666]; S100A9 (BioGRID) [PMID 28977666]; SAFB (IntAct/BioGRID/HPRD) [PMID 16169070, 28977666]; SALL1 (BioGRID) [PMID 33961781]; SALL4 (BioGRID) [PMID 33961781]; SAP130 (BioGRID) [PMID 24981860]; SAP18 (BioGRID) [PMID 28977666, 35831314]; SAP30 (BioGRID/HPRD) [PMID 11784859, 24981860, 35831314]; SARNP (BioGRID) [PMID 28977666]; SART1 (DIP/BioGRID) [PMID 18235501, 28977666]; SAT1 (IntAct/BioGRID/HPRD) [PMID 16169070]; SATB1 (BioGRID/HPRD) [PMID 12374985]; SATB2 (BioGRID) [PMID 28977666]; SBNO1 (BioGRID) [PMID 35831314]; SBSN (BioGRID) [PMID 28977666]; SCAF11 (BioGRID) [PMID 28977666]; SDAD1 (BioGRID) [PMID 28977666]; SENP1 (BioGRID) [PMID 30082317].
CHD3 interacts with SERBP1 (BIND/IntAct/BioGRID/HPRD) [PMID 12505151, 16169070, 28977666]; SERF2 (IntAct/BioGRID/HPRD) [PMID 16169070]; SETDB1 (BioGRID) [PMID 36637424]; SETX (IntAct/BioGRID) [PMID 24244371]; SF3A1 (BioGRID) [PMID 28977666]; SF3B1 (BioGRID) [PMID 28977666]; SF3B2 (BioGRID) [PMID 28977666]; SF3B3 (BioGRID) [PMID 28977666]; SF3B6 (BioGRID) [PMID 28977666]; SFPQ (BioGRID) [PMID 28977666]; SFSWAP (BioGRID) [PMID 28977666]; SGK3 (IntAct/BioGRID) [PMID 32707033]; SGSM2 (IntAct/BioGRID/HPRD) [PMID 16169070]; SH2B2 (HPRD) [PMID 15383276]; SHMT2 (BioGRID) [PMID 22658674]; SHPRH (BioGRID) [PMID 24981860]; SIN3A (BioGRID/HPRD) [PMID 11784859, 12453419, 24981860, 35831314]; SIN3B (BioGRID) [PMID 24981860]; SIRT1 (IntAct/DIP/BioGRID) [PMID 18235501]; SIRT6 (IntAct/BioGRID/HPRD) [PMID 16169070, 21900206]; SKIL (BIND/IntAct/BioGRID) [PMID 15231748]; SLC25A3 (BioGRID) [PMID 28977666]; SLC25A5 (BioGRID) [PMID 28977666]; SLC25A6 (IntAct/BioGRID) [PMID 16169070, 28977666]; SLC27A6 (BioGRID/HPRD) [PMID 16169070].
CHD3 interacts with SLFN11 (BioGRID) [PMID 33536335]; SMARCA1 (BioGRID) [PMID 24981860, 28977666]; SMARCA2 (BioGRID) [PMID 12453419, 28977666, 35831314]; SMARCA4 (IntAct/BioGRID) [PMID 28977666]; SMARCA5 (IntAct/BioGRID) [PMID 12198550, 24981860, 28977666, 35831314]; SMARCB1 (BioGRID) [PMID 28977666, 35831314]; SMARCC1 (BioGRID) [PMID 28977666, 35831314]; SMARCC2 (BioGRID) [PMID 22939629, 28977666, 35831314]; SMARCD1 (BioGRID) [PMID 28977666]; SMARCE1 (BioGRID) [PMID 28977666]; SMC1A (BioGRID) [PMID 28977666, 35831314]; SMC3 (BioGRID) [PMID 28977666, 35831314]; SND1 (BioGRID) [PMID 28977666]; SNRNP200 (BioGRID) [PMID 28977666]; SNRNP40 (BioGRID) [PMID 26344197, 37689310]; SNRNP70 (BioGRID) [PMID 28977666]; SNRPA1 (BioGRID) [PMID 28977666]; SNRPB (BioGRID) [PMID 28977666]; SNRPD1 (BioGRID) [PMID 28977666]; SNRPD2 (BioGRID) [PMID 28977666]; SNU13 (BioGRID) [PMID 28977666]; SNW1 (IntAct/BioGRID) [PMID 20467437]; SOX2 (IntAct/BioGRID) [PMID 23667531, 28794006, 34732716]; SOX5 (IntAct/BioGRID) [PMID 35140242]; SOX6 (IntAct/BioGRID) [PMID 35140242].
CHD3 interacts with SP1 (IntAct) [PMID 20195357]; SP7 (IntAct/BioGRID) [PMID 35140242]; SPATS2 (BioGRID) [PMID 28977666]; SPOP (BioGRID) [PMID 28805822, 29996942]; SPTBN1 (BioGRID) [PMID 28977666]; SRP68 (BioGRID) [PMID 28977666]; SRP72 (BioGRID) [PMID 28977666]; SRRM1 (BioGRID) [PMID 28977666]; SRRT (IntAct/BioGRID) [PMID 16169070, 28977666]; SRSF1 (BioGRID) [PMID 28977666]; SRSF3 (BioGRID) [PMID 28977666]; SRSF5 (BioGRID) [PMID 28977666]; SRSF6 (BioGRID) [PMID 28977666]; SRSF7 (BioGRID) [PMID 28977666]; SSBP2 (DIP) [PMID 19497860]; SSBP3 (DIP) [PMID 19497860]; SSRP1 (BioGRID) [PMID 28977666]; STAG2 (BioGRID) [PMID 35831314]; STAU1 (BioGRID) [PMID 28977666]; STRBP (BioGRID) [PMID 28977666]; SUDS3 (BioGRID) [PMID 24981860]; SUGP2 (BioGRID) [PMID 28977666]; SUMO1 (BIND/IntAct/DIP/BioGRID/HPRD) [PMID 10961991, 14609633, 21642969]; SUMO2 (BIND/IntAct/BioGRID/HPRD) [PMID 15383276, 16169070, 21900206, 24018422, 32786267]; SUPT16H (BioGRID) [PMID 28977666].
CHD3 interacts with SUPT5H (BioGRID) [PMID 28977666]; SUPT6H (BioGRID) [PMID 28977666]; SUZ12 (BioGRID) [PMID 24981860]; SYMPK (BioGRID) [PMID 35831314]; SYNCRIP (BioGRID) [PMID 28977666]; TAF1 (BioGRID) [PMID 35271311]; TAF15 (BioGRID) [PMID 28977666]; TAF6 (BioGRID) [PMID 12453419]; TAL1 (IntAct/DIP/BioGRID/HPRD) [PMID 15383276, 19497860]; TALDO1 (BIND/IntAct) [PMID 15383276]; TBL3 (BioGRID) [PMID 28977666]; TCERG1 (BIND/IntAct/BioGRID) [PMID 15383276]; TCF12 (DIP) [PMID 19497860]; TCF3 (DIP) [PMID 19497860]; TEAD1 (IntAct/BioGRID) [PMID 35140242]; TERF2IP (BioGRID) [PMID 34079125]; TFIP11 (BioGRID) [PMID 28977666]; THOC7 (IntAct/BioGRID/HPRD) [PMID 16169070]; THRAP3 (BioGRID) [PMID 28977666]; TIPARP (BioGRID) [PMID 35439318]; TMPO (BioGRID) [PMID 28977666]; TNFRSF14 (IntAct/BioGRID/HPRD) [PMID 16169070]; TNNT1 (IntAct/BioGRID) [PMID 21900206]; TOP1 (BioGRID) [PMID 28977666]; TOP2A (BioGRID) [PMID 28977666].
CHD3 interacts with TOP2B (BioGRID) [PMID 28977666]; TP53 (BIND/BioGRID/HPRD) [PMID 10961991, 15383276]; TP73 (BioGRID/HPRD) [PMID 10961991]; TPR (BioGRID) [PMID 35831314]; TRA2B (BioGRID) [PMID 28977666]; TRIM25 (BioGRID) [PMID 29117863]; TRIM28 (IntAct/DIP/BioGRID/HPRD) [PMID 16169070, 18082607, 18235501, 21642969, 24018422, 28977666 and 1 more]; TRIM54 (BioGRID) [PMID 31391242]; TRIP4 (BioGRID) [PMID 28977666]; TRPS1 (BioGRID) [PMID 33961781]; TSBP1 (HPRD) [PMID 16169070]; TSC22D1 (IntAct/BioGRID) [PMID 21900206]; TSPAN6 (IntAct/BioGRID/HPRD) [PMID 16169070]; TSR1 (BioGRID) [PMID 28977666]; TTR (IntAct/BioGRID/HPRD) [PMID 16169070, 21900206]; TUBA1A (BioGRID) [PMID 28977666]; TUBA1B (BioGRID) [PMID 28977666]; TUBB (BioGRID) [PMID 28977666]; TUBB4B (BioGRID) [PMID 28977666]; TWIST1 (BioGRID) [PMID 22457607]; TXNDC9 (IntAct/BioGRID/HPRD) [PMID 16169070]; U2AF1 (BioGRID) [PMID 28977666]; U2AF2 (BioGRID) [PMID 28977666]; U2SURP (BioGRID) [PMID 28977666]; UBA3 (IntAct/BioGRID/HPRD) [PMID 16169070].
CHD3 interacts with UBC (BioGRID) [PMID 23314748]; UBE2I (BIND/BioGRID/HPRD) [PMID 14609633]; UBTF (BioGRID) [PMID 28977666]; UHRF2 (BioGRID) [PMID 27114453]; UQCRC2 (BioGRID) [PMID 28977666]; UROD (IntAct/BioGRID) [PMID 21900206]; USP36 (BioGRID) [PMID 28977666]; USP39 (BioGRID) [PMID 28977666]; UTP14A (BioGRID) [PMID 28977666]; VDAC1 (BioGRID) [PMID 28977666]; VDAC2 (BioGRID) [PMID 28977666]; VDAC3 (BioGRID) [PMID 28977666]; VIM (BIND/IntAct/BioGRID/HPRD) [PMID 15383276, 28977666]; VIRMA (BioGRID) [PMID 28977666, 29507755]; WDR3 (BioGRID) [PMID 28977666]; WDR36 (BioGRID) [PMID 28977666]; WDR5 (BioGRID) [PMID 35831314]; XRCC4 (IntAct/BioGRID/HPRD) [PMID 16169070]; XRCC5 (BioGRID) [PMID 28977666]; XRCC6 (BioGRID) [PMID 28977666, 30585729]; XRN2 (BioGRID) [PMID 28977666]; YAE1 (IntAct/BioGRID/HPRD) [PMID 16169070, 21900206]; YBX1 (BioGRID) [PMID 28977666]; YLPM1 (BioGRID) [PMID 28977666]; YY1 (IntAct/BioGRID) [PMID 35140242].
CHD3 interacts with ZBED1 (BioGRID) [PMID 27068747]; ZBTB2 (BioGRID) [PMID 33301849]; ZBTB5 (BioGRID) [PMID 28977666]; ZBTB7A (IntAct/DIP/BioGRID) [PMID 23658227, 26816381]; ZC3H13 (BioGRID) [PMID 28977666]; ZC3H18 (BioGRID) [PMID 28977666]; ZCCHC8 (BioGRID) [PMID 28977666]; ZEB2 (IntAct) [PMID 26028330]; ZFHX3 (BioGRID) [PMID 28977666]; ZFHX4 (BioGRID) [PMID 28977666]; ZFR (BioGRID) [PMID 28977666]; ZGPAT (IntAct) [PMID 19644445]; ZHX1 (BIND/IntAct/BioGRID) [PMID 15383276]; ZKSCAN1 (BioGRID) [PMID 28977666]; ZKSCAN8 (BioGRID) [PMID 28977666, 33961781]; ZMYM2 (BioGRID) [PMID 32891193, 35831314]; ZMYM3 (BioGRID) [PMID 35831314]; ZMYND8 (BioGRID) [PMID 28977666, 31753913]; ZNF146 (BioGRID) [PMID 28977666]; ZNF219 (IntAct/BioGRID) [PMID 24981860, 26186194, 28514442, 28977666, 33961781]; ZNF296 (BioGRID) [PMID 24981860]; ZNF326 (BioGRID) [PMID 28977666]; ZNF330 (BioGRID) [PMID 34079125]; ZNF460 (BioGRID) [PMID 33961781]; ZNF512 (BioGRID) [PMID 28977666].
CHD3 interacts with ZNF512B (BioGRID) [PMID 24981860, 28977666, 33961781]; ZNF592 (BioGRID) [PMID 28977666]; ZNF622 (BioGRID) [PMID 28977666]; ZNF687 (BioGRID) [PMID 28977666]; ZNF827 (IntAct/DIP/BioGRID) [PMID 25150861].
CHD3 is in a complex with BAZ1A (CORUM) [PMID 12198550]; CHD4 (IntAct/CORUM) [PMID 9804427, 12493763, 14681455, 16428440, 21734722, 23340908 and 4 more]; CPSF2 (CORUM) [PMID 12453419]; EFTUD2 (CORUM) [PMID 12453419]; GATAD2A (IntAct/CORUM) [PMID 11102443, 14681455, 16428440, 21734722, 23340908, 23791785 and 3 more]; GATAD2B (IntAct) [PMID 14681455, 16428440, 21734722, 23340908, 23791785, 24920672 and 2 more]; GSE1 (CORUM) [PMID 12493763]; GTF2I (CORUM) [PMID 12493763]; HDAC1 (IntAct/CORUM) [PMID 9804427, 11102443, 12198550, 12453419, 12493763, 14681455 and 7 more]; HDAC2 (IntAct/CORUM) [PMID 9804427, 11102443, 12198550, 12453419, 12493763, 14681455 and 7 more]; HMG20B (CORUM) [PMID 12493763]; KDM1A (CORUM) [PMID 9804427, 11102443, 12453419, 12493763]; KMT2A (CORUM) [PMID 12453419]; MBD2 (IntAct/CORUM) [PMID 11102443, 12198550, 14681455, 16428440, 21734722, 23340908 and 4 more]; MBD3 (IntAct/CORUM) [PMID 11102443, 12198550, 12453419, 14681455, 16428440, 21734722 and 4 more]; MTA1 (IntAct/CORUM) [PMID 9804427, 12198550, 12493763, 14681455, 16428440, 21734722 and 5 more]; MTA2 (IntAct/CORUM) [PMID 11102443, 12198550, 12453419, 12493763, 14681455, 16428440 and 6 more]; MTA3 (IntAct) [PMID 14681455, 16428440, 21734722, 23340908, 23791785, 24920672 and 2 more]; PHF21A (CORUM) [PMID 12493763]; RAD21 (CORUM) [PMID 12198550]; RAN (CORUM) [PMID 12453419]; RBBP4 (IntAct/CORUM) [PMID 9804427, 11102443, 12198550, 12453419, 12493763, 14681455 and 7 more]; RBBP5 (CORUM) [PMID 12453419]; RBBP7 (IntAct/CORUM) [PMID 11102443, 12198550, 12453419, 12493763, 14681455, 16428440 and 6 more]; RCOR1 (CORUM) [PMID 11102443, 12493763].
CHD3 is in a complex with SAP18 (CORUM) [PMID 12453419]; SAP30 (CORUM) [PMID 12453419]; SIN3A (CORUM) [PMID 12453419, 12493763]; SMARCA2 (CORUM) [PMID 12453419]; SMARCA5 (CORUM) [PMID 12198550, 12453419]; SMARCB1 (CORUM) [PMID 12453419]; SMARCC1 (CORUM) [PMID 12453419]; SMARCC2 (CORUM) [PMID 12453419]; SMC1A (CORUM) [PMID 12198550]; SMC3 (CORUM) [PMID 12198550]; STAG1 (CORUM) [PMID 12198550]; STAG2 (CORUM) [PMID 12198550]; SYMPK (CORUM) [PMID 12453419]; TAF1 (CORUM) [PMID 12453419]; TAF12 (CORUM) [PMID 12453419]; TAF6 (CORUM) [PMID 12453419]; TAF9 (CORUM) [PMID 12453419]; TBP (CORUM) [PMID 12453419]; WDR5 (CORUM) [PMID 12453419]; ZMYM2 (CORUM) [PMID 12493763]; ZMYM3 (CORUM) [PMID 12493763].